# TG(15:0/18:2(9Z,12Z)/18:0)

Organism: Homo sapiens
Source: Harmonizome dataset HMDB Metabolites of Enzymes
Set type: metabolite
Association: protein-metabolite associations by manual literature curation
Measurement: association by literature curation

Genes (34):
CD36, DGAT2, MOGAT1, CEL, CETP, P4HB, CPT1A, PNLIP, MOGAT3, LIPE, APOC3, CPT2, APOE, SLC27A1, PNLIPRP2, LIPA, PLB1, APOA5, APOA1, MGLL, MTTP, LIPF, LIPC, LIPG, APOB,
PNPLA3, CPT1B, PNPLA4, DGAT1, LPL, PNLIPRP1, CES1, MOGAT2, APOA4

Link: http://www.hmdb.ca/metabolites/HMDB43397
